Organism: Homo sapiens
Source: Harmonizome dataset DGIdb Drug Targets 2026
Set type: drug
Association: protein-drug associations by data aggregation and curation
Measurement: association by data aggregation

Genes (17):
- ITPR1 (inositol 1,4,5-trisphosphate receptor type 1)
- RYR3 (ryanodine receptor 3)
- P2RX1 (purinergic receptor P2X 1)
- RYR2 (ryanodine receptor 2)
- GPR17 (G protein-coupled receptor 17)
- P2RX4 (purinergic receptor P2X 4)
- P2RY4 (pyrimidinergic receptor P2Y4)
- HSPA8 (heat shock protein family A (Hsp70) member 8)
- P2RY13 (purinergic receptor P2Y13)
- TRPM4 (transient receptor potential cation channel subfamily M member 4)
- P2RX3 (purinergic receptor P2X 3)
- P2RY11 (purinergic receptor P2Y11)
- RYR1 (ryanodine receptor 1)
- P2RY2 (purinergic receptor P2Y2)
- P2RX7 (purinergic receptor P2X 7)
- ABL1 (ABL proto-oncogene 1, non-receptor tyrosine kinase)
- P2RY1 (purinergic receptor P2Y1)

Set: ADENOSINE TRIPHOSPHATE
Link: https://dgidb.org/results?searchType=drug&searchTerms=ADENOSINE TRIPHOSPHATE
